# MAPK14 (mitogen-activated protein kinase 14) (part 2 of 2)

Organism: Homo sapiens
Source: TFLink, small- and large-scale evidence

Targets, continued:
NAA15, NAA25, NAA30, NAA35, NAA60, NABP1, NACA, NACC2, NADK, NADK2, NADSYN1, NAE1, NAGK, NAGLU, NAGPA, NANOS3, NANS, NAP1L1, NAP1L4, NAPA, NAPEPLD, NAPRT, NARS1, NARS2, NASP,
NAV1, NAV2, NAXE, NBDY, NBEAL1, NBEAL2, NBL1, NBN, NBPF15, NBPF3, NBPF9, NCAPD2, NCAPG, NCAPG2, NCBP1, NCBP2, NCBP2AS2, NCBP3, NCDN, NCEH1, NCK2, NCKAP1, NCKIPSD, NCOA1, NCOA3,
NCOA4, NCOA6, NCOA7, NCOR1, NCOR2, NCS1, NCSTN, NDE1, NDEL1, NDFIP1, NDNF, NDOR1, NDRG4, NDST2, NDUFA10, NDUFA12, NDUFA13, NDUFA3, NDUFA5, NDUFA6, NDUFA7, NDUFA9, NDUFAB1, NDUFAF1, NDUFAF3,
NDUFAF4, NDUFAF5, NDUFAF6, NDUFAF7, NDUFB1, NDUFB10, NDUFB2, NDUFB3, NDUFB5, NDUFB6, NDUFB8, NDUFB9, NDUFC1, NDUFC2, NDUFC2-KCTD14, NDUFS1, NDUFS2, NDUFS3, NDUFS5, NDUFS6, NDUFS7, NDUFS8, NDUFV1, NDUFV2, NDUFV3,
NEBL, NECAB2, NECAB3, NECAP1, NECAP2, NEDD4L, NEDD8, NEDD8-MDP1, NEIL3, NEK1, NEK2, NEK7, NEK9, NELFA, NELFCD, NELL1, NEMF, NEMP2, NENF, NEO1, NES, NET1, NETO2, NEU4, NEURL2,
NEURL4, NFAT5, NFATC4, NFE2L1, NFE2L2, NFE2L3, NFIA, NFIB, NFKB1, NFKBIA, NFKBIB, NFKBID, NFKBIE, NFKBIL1, NFKBIZ, NFRKB, NFS1, NFX1, NFXL1, NFYA, NFYC, NGDN, NGLY1, NGRN, NHLRC2,
NHLRC3, NHP2, NIBAN1, NIBAN2, NIBAN3, NICN1, NIF3L1, NIPAL1, NIPAL2, NIPBL, NIPSNAP1, NISCH, NIT1, NIT2, NKAPD1, NKIRAS2, NKRF, NKTR, NLE1, NLGN1, NLGN2, NLRP1, NLRP11, NLRP2, NLRX1,
NMD3, NME1, NME2, NME7, NMNAT1, NMRAL1, NMRK1, NMT1, NMT2, NOAZFP, NOB1, NOC3L, NOC4L, NOD2, NOL10, NOL11, NOL12, NOL4L, NOL6, NOL7, NOL8, NOL9, NOLC1, NOM1, NOMO3,
NOP10, NOP2, NOP53, NOP56, NOP58, NOP9, NOPCHAP1, NOSIP, NOTCH1, NOTCH2, NOTCH2NLA, NOX5, NOXA1, NOXO1, NPAS1, NPAT, NPC1, NPEPPS, NPFFR2, NPHP3, NPHP4, NPIPB15, NPIPB2, NPL, NPLOC4,
NPPB, NPRL3, NPTN, NPTX2, NPW, NQO1, NQO2, NR2C2, NR2F6, NR3C2, NR4A2, NRARP, NRBF2, NRBP1, NRBP2, NRCAM, NRF1, NRIP3, NRN1, NRXN1, NRXN2, NSA2, NSD1, NSD2, NSL1,
NSMAF, NSMCE1, NSMCE2, NSMCE3, NSMCE4A, NSMF, NSRP1, NSUN3, NSUN4, NSUN5, NSUN6, NSUN7, NT5C, NT5C2, NT5C3A, NT5C3B, NT5M, NTAQ1, NTMT1, NTPCR, NTRK2, NUB1, NUBP1, NUBP2, NUBPL,
NUCLEOLIN, NUDC, NUDCD1, NUDCD2, NUDCD3, NUDT1, NUDT12, NUDT15, NUDT16, NUDT16L1, NUDT19, NUDT2, NUDT21, NUDT4, NUDT4B, NUDT5, NUDT6, NUDT7, NUDT8, NUF2, NUFIP1, NUFIP2, NUMA1, NUMB, NUP107,
NUP133, NUP155, NUP160, NUP188, NUP205, NUP210, NUP214, NUP37, NUP42, NUP43, NUP50, NUP54, NUP58, NUP62, NUP85, NUP88, NUP93, NUP98, NUPR1, NUS1, NUTF2, NUTM1, NVL, NXF1, NXT2,
OARD1, OAT, OAZ1, OAZ2, OAZ3, OCEL1, OCIAD1, OCLN, OCRL, ODAD3, ODAD4, ODC1, ODF2, ODR4, OFD1, OGA, OGDH, OGFOD3, OGT, OIT3, OLFM2, OMA1, ONECUT1, OPA1, OPLAH,
OPN3, OPRD1, OPRL1, OR13C8, OR1F1, OR2V2, OR4B1, OR8A1, ORAI1, ORC1, ORC2, ORC3, ORC5, ORC6, ORMDL1, OSBPL1A, OSBPL2, OSBPL8, OSCAR, OSGEP, OSGEPL1, OSGIN2, OSMR, OSR2, OSTC,
OSTF1, OTOF, OTUB2, OTUD3, OTUD7A, OTUD7B, OTULIN, OTULINL, OVGP1, OXCT1, OXLD1, OXNAD1, OXR1, OXSM, P2RX1, P2RX5, P3H1, P3H2, P3H3, P3R3URF, P3R3URF-PIK3R3, P4HA1, P4HA2, P4HB, PAAF1,
PABIR1, PABIR2, PABIR3, PABPC1, PABPC1L, PABPC4, PABPN1, PACC1, PACRG, PACRGL, PACS1, PADI1, PADI2, PAF1, PAFAH1B1, PAFAH1B2, PAFAH2, PAICS, PAIP1, PAK1IP1, PAK6, PALB2, PAM16, PAMR1, PANK3,
PANX1, PAOX, PAPOLA, PAPOLG, PAPSS1, PAQR3, PAQR8, PARD3B, PARD6B, PARG, PARK7, PARN, PARP10, PARP12, PARP16, PARP2, PARP4, PARP6, PARPBP, PARS2, PATL1, PATL2, PAWR, PAX2, PAX6,
PAX8, PAXIP1, PBK, PBRM1, PCBD1, PCBD2, PCBP1, PCBP2, PCBP3, PCBP4, PCCB, PCDH1, PCDH9, PCDHAC2, PCED1A, PCED1B, PCGF2, PCGF6, PCLAF, PCM1, PCMT1, PCMTD2, PCNA, PCNT, PCNX1,
PCNX2, PCNX3, PCNX4, PCP4, PCSK4, PCTP, PCYOX1, PCYOX1L, PCYT1B, PDCD10, PDCD2L, PDCD5, PDCD6, PDCD6IP, PDE11A, PDE12, PDE3B, PDE4D, PDE6D, PDE6G, PDE8A, PDE9A, PDHB, PDIA3, PDIA4,
PDIA5, PDIA6, PDIK1L, PDK1, PDK2, PDLIM1, PDLIM3, PDLIM5, PDLIM7, PDPR, PDRG1, PDS5A, PDS5B, PDSS1, PDSS2, PDXDC1, PDXK, PDXP, PEAK1, PECR, PEDS1, PEDS1-UBE2V1, PEF1, PELI1, PELI2,
PELI3, PELP1, PENK, PEPD, PES1, PET117, PEX10, PEX11A, PEX11B, PEX11G, PEX12, PEX13, PEX14, PEX19, PEX2, PEX3, PEX5, PEX6, PFDN2, PFDN6, PFKFB4, PFKM, PFN1, PGAM1, PGAM5,
PGAP1, PGAP2, PGAP4, PGBD1, PGBD3, PGBD4, PGBD5, PGD, PGK1, PGLS, PGM2, PGM3, PGP, PGPEP1, PGRMC2, PGS1, PHACTR2, PHACTR4, PHAF1, PHAX, PHB1, PHC3, PHF12, PHF19, PHF20,
PHF20L1, PHF21A, PHF21B, PHF5A, PHF8, PHGDH, PHIP, PHKA2, PHKG2, PHLDB1, PHLPP2, PHOSPHO2, PHTF1, PI4K2A, PI4K2B, PI4KA, PIAS1, PIAS2, PIAS3, PICK1, PIDD1, PIERCE1, PIERCE2, PIEZO1, PIGA,
PIGB, PIGBOS1, PIGC, PIGF, PIGG, PIGK, PIGL, PIGN, PIGT, PIGW, PIH1D1, PIH1D2, PIK3C2B, PIK3R4, PILRA, PIM2, PIM3, PIN4, PINK1, PINX1, PIP4K2A, PIP4K2B, PIP4K2C, PIP4P1, PIP4P2,
PIP5K1A, PIP5K1C, PIPOX, PISD, PITHD1, PITPNB, PITPNM1, PIWIL1, PJVK, PKD1, PKD1L2, PKD2L2, PKIA, PKIB, PKIG, PKM, PKMYT1, PKN2, PKNOX1, PKP1, PKP4, PLA2G1B, PLA2G2D, PLA2G4B, PLA2G4D,
PLA2G5, PLA2G6, PLAAT1, PLAG1, PLAGL1, PLAGL2, PLAT, PLCB3, PLCD1, PLCG1, PLCH1, PLD2, PLD3, PLEC, PLEKHA1, PLEKHA2, PLEKHA7, PLEKHA8, PLEKHB2, PLEKHF1, PLEKHF2, PLEKHG2, PLEKHG6, PLEKHH2, PLEKHM1,
PLEKHM2, PLEKHM3, PLIN5, PLK1, PLK3, PLK4, PLOD1, PLPBP, PLPP3, PLPP6, PLPP7, PLRG1, PLS1, PLSCR1, PLSCR2, PLSCR3, PLSCR4, PLXDC1, PLXNA2, PLXNA3, PLXNB1, PLXNB2, PLXNC1, PLXND1, PM20D2,
PMAIP1, PMEL, PMEPA1, PMM1, PMP22, PMPCA, PMPCB, PMS1, PNCK, PNKD, PNMA8A, PNP, PNPLA1, PNPLA2, PNPLA4, PNPLA6, PNPLA7, PNPLA8, PNPT1, PNRC1, POC1B, POC5, POFUT1, POFUT2, POFUT3,
POFUT4, POGK, POGLUT3, POLA2, POLB, POLD1, POLD2, POLD3, POLDIP2, POLDIP3, POLE, POLE2, POLE3, POLE4, POLG, POLH, POLI, POLK, POLL, POLN, POLQ, POLR1A, POLR1E, POLR1F, POLR2A,
POLR2B, POLR2C, POLR2D, POLR2G, POLR2I, POLR2J, POLR2J2, POLR2J3, POLR2K, POLR2L, POLR2M, POLR3A, POLR3B, POLR3C, POLR3D, POLR3E, POLR3F, POLR3G, POLR3GL, POM121, POM121C, POMGNT1, POMGNT2, POMK, POMP,
POMT1, POMT2, POMZP3, PON2, POP1, POP4, POP5, POP7, POR, POT1, POU2F1, PPA1, PPA2, PPAT, PPCDC, PPEF1, PPFIA1, PPFIA3, PPHLN1, PPIA, PPIB, PPID, PPIE, PPIH, PPIL3,
PPIL6, PPIP5K2, PPL, PPM1A, PPM1D, PPM1F, PPM1G, PPP1CA, PPP1CB, PPP1CC, PPP1R10, PPP1R12B, PPP1R14B, PPP1R15B, PPP1R16A, PPP1R2, PPP1R21, PPP1R37, PPP1R3A, PPP1R8, PPP2CA, PPP2CB, PPP2R3B, PPP2R5B, PPP2R5C,
PPP2R5E, PPP3CB, PPP3R1, PPP4C, PPP4R1, PPP4R3A, PPP4R3B, PPP4R4, PPP5C, PPP5D1P, PPP6C, PPP6R1, PPP6R3, PPRC1, PPT1, PPT2, PPWD1, PRC1, PRCC, PRDM11, PRDM16, PRDM4, PRDX1, PRDX3, PRDX5,
PRDX6, PREB, PRELID3A, PRELID3B, PREP, PREPL, PREX1, PREX2, PRH1, PRICKLE1, PRKAB1, PRKAG1, PRKAG2, PRKAR1A, PRKAR1B, PRKCG, PRKCI, PRKCQ, PRKCSH, PRKCZ, PRKDC, PRKG1, PRKN, PRKRA, PRKRIP1,
PRMT2IP, PRMT5, PRMT6, PRMT9, PRNP, PROCA1, PROCR, PROS1, PROSER1, PROSER2, PROSER3, PROX1, PRPF18, PRPF19, PRPF3, PRPF38A, PRPF38B, PRPF39, PRPF4, PRPF40A, PRPF40B, PRPH2, PRPS1, PRPS1L1, PRPS2,
PRPSAP1, PRPSAP2, PRR3, PRR4, PRR5, PRRC1, PRRC2A, PRRC2B, PRRG2, PRRT1, PRRT1B, PRSS23, PRSS27, PRSS51, PRXL2B, PSAP, PSD3, PSEN1, PSEN2, PSG2, PSG7, PSIP1, PSKH1, PSMA1, PSMA3,
PSMA4, PSMA5, PSMA6, PSMA7, PSMB1, PSMB10, PSMB3, PSMB5, PSMB6, PSMB7, PSMC1, PSMC2, PSMC3, PSMC3IP, PSMC4, PSMD10, PSMD11, PSMD12, PSMD13, PSMD14, PSMD2, PSMD4, PSMD6, PSMD7, PSMD8,
PSME3, PSME4, PSMF1, PSMG1, PSMG2, PSMG3, PSMG4, PSPC1, PSPH, PSRC1, PSTPIP1, PTAR1, PTBP1, PTBP3, PTCD1, PTCD3, PTCH1, PTDSS1, PTDSS2, PTEN, PTER, PTGFRN, PTGIS, PTGR2, PTHLH,
PTK2, PTK2B, PTK7, PTOV1, PTP4A1, PTP4A2, PTP4A3, PTPA, PTPDC1, PTPMT1, PTPN1, PTPN11, PTPN12, PTPN13, PTPN18, PTPN4, PTPN7, PTPRA, PTPRB, PTPRF, PTPRH, PTPRJ, PTPRN, PTPRN2, PTPRS,
PTPRZ1, PTRH2, PTS, PUDP, PUF60, PUM1, PUM2, PUM3, PURA, PURB, PURG, PUS1, PUS10, PUS3, PUS7L, PVR, PVRIG, PWP1, PWWP3A, PXMP4, PXN, PXT1, PYGL, PYGO1, PYURF,
QDPR, QKI, QNG1, QPRT, QRICH1, QRSL1, QSER1, QTGAL, R3HCC1, R3HCC1L, R3HDM2, R3HDM4, RAB10, RAB11A, RAB11FIP1, RAB12, RAB14, RAB1A, RAB1B, RAB21, RAB22A, RAB23, RAB25, RAB27A, RAB2A,
RAB2B, RAB30, RAB3C, RAB3GAP2, RAB3IP, RAB40B, RAB40C, RAB4B, RAB5C, RAB6A, RAB7B, RAB8A, RAB8B, RAB9A, RABEP1, RABEPK, RABGAP1L, RABGEF1, RABGGTA, RABGGTB, RABL2B, RABL6, RACGAP1, RACK1, RAD1,
RAD18, RAD21, RAD23A, RAD50, RAD51AP1, RAD51C, RAD51D, RAD52, RAD54B, RAD54L, RAD9A, RAD9B, RAE1, RAET1E, RAF1, RAG1, RAI1, RALB, RALBP1, RALGAPA1, RALGAPB, RALGDS, RALY, RAN, RANBP10,
RANBP2, RANBP3, RANBP6, RANBP9, RANGRF, RAP1B, RAP1GAP, RAP1GDS1, RAP2B, RAP2C, RAPGEFL1, RAPH1, RARS1, RARS2, RASA1, RASA2, RASGRP2, RASGRP3, RASSF3, RASSF7, RAVER1, RB1, RBAK, RBAK-RBAKDN, RBBP4,
RBBP5, RBBP6, RBBP7, RBFOX1, RBFOX2, RBKS, RBL1, RBM11, RBM12, RBM12B, RBM14, RBM15, RBM17, RBM18, RBM19, RBM25, RBM27, RBM28, RBM34, RBM39, RBM42, RBM45, RBM4B, RBM5, RBM7,
RBM8A, RBMX, RBMX2, RBMXL1, RBP1, RBPMS, RBSN, RBX1, RC3H1, RC3H2, RCBTB1, RCC1, RCHY1, RCN1, RCN2, RCOR1, RCSD1, RDH11, RDH14, RDH8, RDM1, RDX, REC8, RECQL4, RECQL5,
REDIC1, REEP1, REEP3, REEP5, REEP6, RELA, RELCH, RELL2, RELN, RELT, REPIN1, RERE, RESF1, REST, RETREG2, RETREG3, REV1, REV3L, REXO1, REXO2, RFC1, RFC2, RFC3, RFC4, RFC5,
RFESD, RFFL, RFK, RFLNA, RFT1, RFWD3, RFX1, RFX2, RFX3, RFX7, RGMB, RGS11, RGS12, RGS19, RGS2, RGS3, RGS5, RHBDD1, RHBDD2, RHBG, RHCE, RHEB, RHOA, RHOBTB3, RHOG,
RHOH, RHOT2, RIBC1, RIC1, RIC8A, RIC8B, RICTOR, RIDA, RIF1, RIIAD1, RIMKLB, RIMOC1, RING1, RINT1, RIOK1, RIOK2, RIOK3, RIPK2, RIPOR1, RIPOR3, RITA1, RLBP1, RLF, RLIG1, RMDN1,
RMI2, RMND1, RMND5A, RMND5B, RMP64, RNASE11, RNASE4, RNASEH2C, RNASEK, RNASEK-C17orf49, RNASET2, RNF10, RNF11, RNF111, RNF113A, RNF114, RNF115, RNF121, RNF13, RNF130, RNF14, RNF141, RNF144A, RNF146, RNF149,
RNF157, RNF166, RNF167, RNF168, RNF170, RNF185, RNF187, RNF19B, RNF212, RNF213, RNF216, RNF220, RNF26, RNF32, RNF34, RNF39, RNF4, RNF40, RNF43, RNF44, RNF6, RNF7, RNFT1, RNFT2, RNGTT,
RNPEP, RNPS1, ROBO3, ROBO4, ROMO1, ROR2, RP1, RP9, RPA2, RPA3, RPAIN, RPAP1, RPAP2, RPAP3, RPF2, RPGR, RPGRIP1L, RPH3A, RPH3AL, RPL10, RPL11, RPL12, RPL13, RPL13A, RPL14,
RPL17, RPL17-C18orf32, RPL18, RPL18A, RPL19, RPL21, RPL22L1, RPL23A, RPL24, RPL26, RPL27, RPL27A, RPL28, RPL29, RPL3, RPL30, RPL31, RPL32, RPL35, RPL35A, RPL36, RPL36A, RPL36A-HNRNPH2, RPL36AL, RPL37,
RPL37A, RPL38, RPL39, RPL39L, RPL4, RPL41, RPL5, RPL6, RPL7L1, RPL8, RPL9, RPLP0, RPLP1, RPLP2, RPN1, RPP21, RPP25L, RPP30, RPP38, RPP40, RPRD1A, RPRD1B, RPRD2, RPS10, RPS10-NUDT3,
RPS11, RPS12, RPS14, RPS15, RPS15A, RPS16, RPS17, RPS18, RPS19, RPS19BP1, RPS2, RPS20, RPS23, RPS25, RPS26, RPS27, RPS27A, RPS27L, RPS28, RPS29, RPS3, RPS3A, RPS4X, RPS5, RPS6,
RPS6KA2, RPS6KB1, RPS6KB2, RPS6KC1, RPS7, RPS8, RPS9, RPSA, RPUSD1, RPUSD4, RRAGA, RRAS2, RREB1, RRM2, RRM2B, RRP12, RRP15, RRP1B, RRP36, RRP7A, RRP8, RSBN1, RSBN1L, RSL24D1, RSPO3,
RSRC1, RSRC2, RSRP1, RSU1, RTCA, RTEL1, RTF1, RTF2, RTL10, RTL8A, RTL8C, RTN3, RTN4, RTN4IP1, RTN4RL1, RTRAF, RTTN, RUBCN, RUFY1, RUFY2, RUMY2, RUNX1, RUNX3, RUSC2, RUSF1,
RUVBL2, RWDD1, RWDD2A, RWDD2B, RWDD4, RXYLT1, RYBP, RYK, RYR1, RYR2, RYR3, S100A11, S100A7, S100PBP, SAAL1, SACK1A, SACK1B, SACK1D, SACM1L, SAE1, SALL2, SAMD13, SAMD14, SAMD15, SAMD3,
SAMD4B, SAMD8, SAMM50, SAP18, SAP30, SAP30BP, SAR1A, SAR1B, SARAF, SARM1, SARS1, SARS2, SART1, SART3, SASH1, SASS6, SAT1, SAT2, SATB1, SATB2, SATL1, SAV1, SAXO1, SAXO2, SAXO6,
SBDS, SBF1, SBNO2, SCAF1, SCAF11, SCAF8, SCAI, SCAMP2, SCAND3, SCAPER, SCARB1, SCARB2, SCFD1, SCGB3A1, SCLY, SCMH1, SCML2, SCN3B, SCN4A, SCN4B, SCN5A, SCNN1B, SCO1, SCP2, SCRIB,
SCRN3, SCYL3, SDAD1, SDC4, SDCBP, SDCCAG8, SDE2, SDF2, SDF2L1, SDF4, SDHA, SDHAF1, SDHAF2, SDHAF3, SDHD, SDR16C5, SDR39U1, SDSL, SEC11A, SEC13, SEC14L1, SEC16B, SEC22A, SEC22B, SEC22C,
SEC23A, SEC23B, SEC23IP, SEC24A, SEC24B, SEC24C, SEC31A, SEC61A1, SEC61A2, SEC61B, SEC61G, SEC63, SECISBP2, SECISBP2L, SEL1L3, SELENBP1, SELENOH, SELENOI, SELENOK, SELENOS, SELENOW, SELPLG, SEM1, SEMA3C, SEMA3F,
SEMA3G, SEMA4A, SEMA4B, SEMA4D, SEMA6B, SEMA7A, SENP1, SENP6, SEPTIN1, SEPTIN2, SEPTIN5, SEPTIN9, SERF2, SERHL2, SERINC1, SERINC2, SERINC4, SERP1, SERPINB6, SERPINB8, SERPINH1, SERPINI1, SERTAD1, SERTAD2, SERTAD3,
SESN2, SESN3, SESTD1, SET, SETD4, SETD5, SETD9, SETX, SF1, SF3A1, SF3A3, SF3B1, SF3B2, SF3B3, SF3B4, SF3B6, SFMBT1, SFPQ, SFR1, SFRP2, SFRP5, SFT2D1, SFT2D2, SFT2D3, SFXN4,
SGCE, SGF29, SGK1, SGK3, SGO1, SGO2, SGPP1, SGSH, SGSM2, SGTA, SH2B1, SH2D6, SH2D7, SH3BGR, SH3BGRL2, SH3BP2, SH3BP5, SH3GL1, SH3GL3, SH3GLB1, SH3GLB2, SH3YL1, SHARPIN, SHB, SHBG,
SHC1, SHC4, SHCBP1, SHCBP1L, SHF, SHH, SHISA2, SHKBP1, SHLD3, SHOC2, SHOX2, SHQ1, SIGLEC11, SIGLEC6, SIGLECL1, SIGMAR1, SIKE1, SIL1, SIMC1, SIPA1L2, SIPA1L3, SIRAL1, SIRAL2, SIRT1, SIRT2,
SIRT5, SIRT6, SIVA1, SIX1, SKA1, SKA3, SKIC3, SKIC8, SKIDA1, SKIL, SKP2, SLAMF9, SLBP, SLC10A3, SLC10A7, SLC12A6, SLC12A7, SLC13A4, SLC15A1, SLC15A4, SLC16A1, SLC16A13, SLC16A5, SLC17A3, SLC18A2,
SLC1A5, SLC20A1, SLC20A2, SLC22A23, SLC22A31, SLC22A4, SLC23A2, SLC24A1, SLC25A11, SLC25A12, SLC25A17, SLC25A19, SLC25A2, SLC25A23, SLC25A25, SLC25A3, SLC25A32, SLC25A33, SLC25A36, SLC25A37, SLC25A4, SLC25A44, SLC25A46, SLC25A48, SLC25A5,
SLC26A11, SLC26A2, SLC26A8, SLC27A4, SLC2A11, SLC2A8, SLC30A1, SLC30A10, SLC30A3, SLC30A4, SLC30A5, SLC30A6, SLC30A7, SLC30A9, SLC31A1, SLC31A2, SLC35A3, SLC35A4, SLC35A5, SLC35B1, SLC35B2, SLC35B3, SLC35D2, SLC35E2A, SLC35F6,
SLC35G1, SLC35G2, SLC35H1, SLC36A1, SLC37A1, SLC37A3, SLC38A10, SLC38A2, SLC38A4, SLC38A6, SLC38A7, SLC38A9, SLC39A1, SLC39A11, SLC39A13, SLC39A14, SLC39A4, SLC39A6, SLC39A9, SLC3A2, SLC40A1, SLC41A1, SLC43A1, SLC43A3, SLC44A2,
SLC48A1, SLC49A3, SLC4A11, SLC4A2, SLC4A4, SLC4A8, SLC50A1, SLC52A2, SLC5A10, SLC5A2, SLC5A3, SLC5A6, SLC60A2, SLC66A1, SLC68A1, SLC6A1, SLC6A12, SLC6A8, SLC6A9, SLC71A1, SLC71A2, SLC71A3P, SLC75A1, SLC7A5, SLC7A6,
SLC7A6OS, SLC8B1, SLC9A1, SLC9A3, SLC9A5, SLC9A6, SLC9A8, SLC9B1, SLC9B2, SLC9D1, SLCO3A1, SLCO4A1, SLF1, SLF2, SLIRP, SLIRP-OT1, SLK, SLMAP, SLTM, SLU7, SLX9, SMAD2, SMAD7, SMAP2, SMARCA4,
SMARCA5, SMARCC1, SMARCC2, SMARCD2, SMARCE1, SMC1A, SMC2, SMC3, SMC4, SMC5, SMCHD1, SMCO4, SMCR8, SMDT1, SMG1, SMG5, SMG7, SMIM1, SMIM12, SMIM14, SMIM15, SMIM19, SMIM20, SMIM26, SMIM30,
SMIM32, SMIM8, SMPD1, SMPD2, SMPD4, SMPDL3A, SMTN, SMU1, SMUG1, SMURF1, SMYD2, SMYD3, SNAI1, SNAP23, SNAP29, SNAP47, SNAPC1, SNAPC2, SNAPC3, SNAPC5, SNAPIN, SNF8, SNIP1, SNRNP200, SNRNP40,
SNRNP48, SNRNP70, SNRPA, SNRPA1, SNRPB, SNRPB2, SNRPD3, SNRPE, SNRPG, SNU13, SNW1, SNX1, SNX11, SNX12, SNX13, SNX14, SNX16, SNX17, SNX18, SNX19, SNX2, SNX21, SNX29, SNX3, SNX30,
SNX5, SNX6, SNX9, SOAT1, SOAT2, SOBP, SOCS1, SOCS2, SOCS4, SOCS6, SOD1, SOD2, SOHLH2, SORBS1, SORBS2, SORT1, SOS1, SOS2, SOX6, SOX7, SOX8, SP1, SP100, SP3, SPAG1,
SPAG5, SPAG9, SPART, SPAST, SPATA1, SPATA17, SPATA2, SPATA2L, SPATA31J1, SPATA4, SPC24, SPC25, SPCS2, SPDL1, SPECC1, SPEG, SPEN, SPESP1, SPG11, SPG21, SPG7, SPHK1, SPHK2, SPICE1, SPINDOC,
SPINK5, SPINT2, SPIRE1, SPMAP2L, SPMIP7, SPNS1, SPO11, SPOCK1, SPON2, SPOP, SPOUT1, SPPL2A, SPPL2B, SPPL3, SPR, SPRED1, SPRING, SPRTN, SPRY2, SPRY4, SPRYD3, SPSB1, SPSB3, SPTAN1, SPTBN1,
SPTBN4, SPTLC1, SPTLC2, SPTY2D1, SQOR, SQSTM1, SRA1, SRBD1, SRC, SRCAP, SRD5A3, SREBF1, SREK1, SREK1IP1, SRF, SRFBP1, SRGAP2C, SRI, SRL, SRM, SRP14, SRP19, SRP54, SRP68, SRP9,
SRPK1, SRPK2, SRPRA, SRPRB, SRRD, SRRM1, SRRM2, SRRM3, SRRT, SRSF1, SRSF10, SRSF11, SRSF2, SRSF3, SRSF4, SRSF5, SRSF6, SRSF7, SRSF9, SS18, SS18L1, SSB, SSBP1, SSBP4, SSC5D,
SSPOP, SSR1, SSR3, ST13, ST3GAL2, ST3GAL4, ST3GAL6, ST7, ST7L, ST8SIA1, ST8SIA2, ST8SIA4, ST8SIA5, STAM, STAM2, STAMBP, STAP2, STARD13, STARD3NL, STARD4, STARD5, STARD7, STAT1, STAT2, STAT6,
STC2, STEAP1, STEAP1B, STEEP1, STIM1, STIM2, STIMATE, STIMATE-MUSTN1, STIP1, STK11, STK11IP, STK16, STK17A, STK3, STK35, STK38L, STK4, STK40, STKLD1, STMN1, STMN3, STMND1, STMP1, STOML1, STOML2,
STON1, STON2, STOX1, STRAP, STRIP1, STRIP2, STRN, STRN4, STT3A, STT3B, STUB1, STX16, STX16-NPEPL1, STX17, STX18, STX3, STX4, STX6, STX8, STXBP1, STYXL1, SUB1, SUCLA2, SUCLG1, SUFU,
SUGCT, SUGP1, SUGP2, SUGT1, SULF1, SULF2, SULT6B1, SUMF1, SUMF2, SUMO1, SUMO3, SUN1, SUN2, SUPT16H, SUPT20H, SUPT3H, SUPT4H1, SUPT5H, SUPT6H, SURF1, SURF2, SURF4, SUV39H1, SUV39H2, SUZ12,
SVBP, SVIP, SVOPL, SWI5, SWSAP1, SWT1, SYAP1, SYCE2, SYCN, SYCP2L, SYDE2, SYF2, SYN3, SYNCRIP, SYNE1, SYNE2, SYNGR2, SYNRG, SYP, SYPL2, SYS1, SYS1-DBNDD2, SYT12, SYT5, SYVN1,
SZRD1, SZT2, TAB1, TAB2, TAB3, TAC3, TACC1, TACC3, TACO1, TADA1, TADA3, TAF1, TAF10, TAF11, TAF12, TAF13, TAF1A, TAF1B, TAF1C, TAF2, TAF3, TAF4B, TAF5, TAF5L, TAF6,
TAF7, TAF8, TAF9B, TAFAZZIN, TAMALIN, TAMM41, TANC1, TANGO2, TANK, TAOK2, TAPBPL, TAPT1, TARBP1, TARBP2, TARDBP, TARM1, TAS1R1, TAS2R14, TASOR, TASOR2, TASP1, TATDN1, TATDN2, TATDN3, TAX1BP1,
TBC1D13, TBC1D14, TBC1D15, TBC1D19, TBC1D20, TBC1D22A, TBC1D24, TBC1D25, TBC1D2B, TBC1D30, TBC1D31, TBC1D5, TBC1D7, TBC1D8, TBC1D9B, TBCA, TBCB, TBCCD1, TBCD, TBCE, TBCK, TBK1, TBL2, TBL3, TBP,
TBPL1, TBX18, TBX4, TBX6, TBXA2R, TCAF1, TCAF2C, TCAIM, TCEA1, TCEA2, TCEAL7, TCEAL8, TCEAL9, TCEANC, TCEANC2, TCERG1, TCF12, TCF19, TCF25, TCF4, TCF7L1, TCHP, TCIRG1, TCOF1, TCP1,
TCP11, TCTA, TCTN3, TDG, TDP1, TDP2, TDRD12, TDRKH, TDRP, TEAD1, TEAD3, TECPR1, TECR, TEDC2, TEF, TEN1, TENT2, TENT4A, TENT4B, TENT5D, TEP1, TERB1, TERF1, TERF2, TERF2IP,
TES, TET1, TEX10, TEX14, TEX2, TEX261, TEX46, TEX53, TEX9, TFAM, TFAP2A, TFB1M, TFB2M, TFCP2, TFDP2, TFE3, TFEB, TFG, TFIP11, TFRC, TGDS, TGFA, TGFB1, TGFB2, TGFB3,
TGFBR1, TGIF1, TGOLN2, TGS1, THAP1, THAP3, THAP5, THAP6, THBS2, THEM4, THEM6, THNSL2, THOC1, THOC2, THOC3, THOC5, THOC6, THOP1, THRA, THRAP3, THRB, THUMPD2, THUMPD3, THYN1, TIA1,
TIAM2, TICAM1, TICAM2, TICRR, TIFA, TIGD2, TIGD6, TIGD7, TIMCC, TIMELESS, TIMM10, TIMM10B, TIMM13, TIMM17A, TIMM23B, TIMM44, TIMM50, TIMM8A, TIMM8B, TIMM9, TIMMDC1, TIPIN, TIPRL, TJP1, TJP2,
TJP3, TK1, TK2, TKFC, TKT, TKTL2, TLCD2, TLCD3B, TLE4, TLE5, TLK1, TLK2, TLN2, TLR5, TM2D2, TM2D3, TM7SF2, TM7SF3, TM9SF2, TM9SF3, TM9SF4, TMA16, TMA7, TMBIM1, TMBIM4,
TMBIM6, TMC4, TMC6, TMC8, TMCO1, TMCO6, TMED1, TMED10, TMED2, TMED5, TMED8, TMED9, TMEM101, TMEM106A, TMEM106B, TMEM106C, TMEM11, TMEM114, TMEM116, TMEM117, TMEM121, TMEM126A, TMEM127, TMEM128, TMEM129,
TMEM132A, TMEM135, TMEM138, TMEM139, TMEM145, TMEM14B, TMEM161A, TMEM161B, TMEM164, TMEM165, TMEM167A, TMEM167B, TMEM168, TMEM169, TMEM17, TMEM177, TMEM183A, TMEM184A, TMEM185B, TMEM191C, TMEM200A, TMEM201, TMEM203, TMEM209, TMEM214,
TMEM217, TMEM218, TMEM222, TMEM223, TMEM230, TMEM231, TMEM232, TMEM233, TMEM234, TMEM237, TMEM242, TMEM247, TMEM25, TMEM250, TMEM256, TMEM256-PLSCR3, TMEM259, TMEM260, TMEM263, TMEM265, TMEM266, TMEM267, TMEM269, TMEM33, TMEM35B,
TMEM37, TMEM38B, TMEM39B, TMEM40, TMEM41A, TMEM41B, TMEM43, TMEM50A, TMEM50B, TMEM59, TMEM62, TMEM63B, TMEM64, TMEM68, TMEM69, TMEM70, TMEM91, TMEM97, TMEM9B, TMOD1, TMOD3, TMOD4, TMPO, TMPRSS12, TMSB10,
TMSB4X, TMTC3, TMUB1, TMUB2, TMX3, TMX4, TNFAIP3, TNFAIP8, TNFRSF17, TNFRSF21, TNFRSF4, TNFSF9, TNIP1, TNK1, TNK2, TNKS, TNNI1, TNNI3, TNNT1, TNP2, TNPO1, TNPO2, TNRC6A, TNRC6B, TNRC6C,
TNS2, TOB1, TOB2, TOM1, TOM1L2, TOMM22, TOMM5, TOMM7, TOP1, TOP2B, TOP3A, TOP3B, TOP6BL, TOPBP1, TOR1A, TOR1AIP1, TOR1AIP2, TOR2A, TOR3A, TOX, TOX4, TP53, TP53BP2, TP53I11, TP53I13,
TPBG, TPCN1, TPD52L1, TPD52L2, TPK1, TPM1, TPM3, TPM4, TPP1, TPR, TPRA1, TPRKB, TPRN, TPST1, TPST2, TPT1, TPTE, TPX2, TRA2A, TRA2B, TRAF2, TRAF4, TRAF6, TRAF7, TRAIP,
TRAK1, TRAM2, TRAP1, TRAPPC10, TRAPPC11, TRAPPC12, TRAPPC13, TRAPPC14, TRAPPC2, TRAPPC2B, TRAPPC2L, TRAPPC3, TRAPPC4, TRAPPC5, TRAPPC6B, TRBV6-8, TRBV7-2, TRBV7-6, TRBV7-9, TRGV8, TRIAP1, TRIB1, TRIM11, TRIM16L, TRIM2,
TRIM23, TRIM24, TRIM25, TRIM28, TRIM32, TRIM33, TRIM37, TRIM39, TRIM4, TRIM41, TRIM44, TRIM45, TRIM46, TRIM50, TRIM59, TRIM6, TRIM6-TRIM34, TRIM66, TRIM68, TRIM69, TRIO, TRIP10, TRIP11, TRIP4, TRIP6,
TRIQK, TRIR, TRMO, TRMT10C, TRMT11, TRMT112, TRMT13, TRMT1L, TRMT44, TRMT5, TRMT6, TRMT61B, TRMU, TRNT1, TRPC4AP, TRPM2, TRPM4, TRPV3, TRUB2, TSC1, TSC2, TSC22D1, TSC22D2, TSEN15, TSEN2,
TSFM, TSG101, TSGA10, TSHZ1, TSLIG1, TSLIG2, TSLIG3B, TSN, TSNAX, TSNAX-DISC1, TSNAXIP1, TSPAN10, TSPAN18, TSPAN3, TSPAN4, TSPAN9, TSPYL1, TSPYL2, TSPYL4, TSR1, TSR2, TSR3, TSSK6, TST, TSTD2,
TSTD3P, TTBK2, TTC1, TTC12, TTC13, TTC14, TTC17, TTC19, TTC21A, TTC23, TTC38, TTC4, TTC5, TTC8, TTC9C, TTF1, TTI1, TTK, TTLL11, TTLL4, TTLL5, TTLL7, TTLL9, TTPAL, TTYH1,
TUBA1B, TUBA1C, TUBB4B, TUBD1, TUBE1, TUBG1, TUBG2, TUBGCP3, TUBGCP4, TUBGCP5, TUFM, TULP3, TULP4, TUNAR, TUT7, TVP23B, TVP23C, TWF1, TWF2, TXLNA, TXLNG, TXN, TXN2, TXNDC12, TXNDC15,
TXNDC17, TXNDC5, TXNIP, TXNL1, TXNL4A, TXNRD2, TYK2, TYMS, TYW1, TYW1B, TYW2, TYW3, TYW5, TZMP1, U2SURP, UBA1, UBA2, UBAC1, UBALD2, UBAP2L, UBASH3B, UBB, UBC, UBE2B, UBE2D4,
UBE2E1, UBE2E3, UBE2F, UBE2F-SCLY, UBE2G2, UBE2H, UBE2J1, UBE2J2, UBE2M, UBE2Q1, UBE2S, UBE2T, UBE2V2, UBE2Z, UBE3A, UBE3B, UBE4A, UBIAD1, UBL4A, UBL5, UBL7, UBOX5, UBP1, UBQLN1, UBQLN2,
UBQLN4, UBR1, UBR3, UBR4, UBR5, UBTF, UBXN1, UBXN11, UBXN2A, UBXN2B, UBXN4, UBXN7, UBXN8, UCK1, UCK2, UCKL1, UCN2, UCP3, UEVLD, UFD1, UFL1, UFSP2, UGCG, UGGT1, UGGT2,
UGT3A2, UGT8, UHMK1, UMAD1, UMOD, UMPS, UNC119, UNC119B, UNC13B, UNC13D, UNC50, UNC79, UPF1, UPK3B, UPK3BL1, UPP2, UPRT, UQCC1, UQCC2, UQCC4, UQCC5, UQCC6, UQCR10, UQCR11, UQCRB,
UQCRC1, UQCRC2, UQCRQ, URB2, URGCP, URGCP-MRPS24, URM1, UROS, USE1, USF1, USF2, USH1C, USP1, USP10, USP12, USP14, USP17L23, USP19, USP21, USP22, USP24, USP25, USP28, USP30, USP31,
USP32, USP33, USP34, USP35, USP36, USP39, USP4, USP40, USP41P, USP42, USP44, USP45, USP46, USP48, USP54, USP6NL, USP8, USPL1, UTP11, UTP14A, UTP20, UTP23, UTP25, UTP3, UTP4,
UTP6, UVRAG, UXS1, UXT, VAC14, VAMP1, VAMP4, VAMP7, VAMP8, VANGL1, VAPA, VAPB, VARS1, VARS2, VASN, VASP, VAX2, VBP1, VCF2, VCP, VCPIP1, VCPKMT, VDAC2, VDAC3, VEGFA,
VEZT, VHL, VILL, VIM, VIPAS39, VMA12, VMA22, VMP1, VN1R1, VPS13A, VPS13B, VPS13C, VPS13D, VPS16, VPS18, VPS25, VPS26A, VPS28, VPS29, VPS33A, VPS35, VPS36, VPS37A, VPS37B, VPS37C,
VPS37D, VPS39, VPS41, VPS45, VPS4A, VPS4B, VPS50, VPS51, VPS52, VPS54, VPS72, VPS8, VPS9D1, VRK1, VRK3, VRTN, VTA1, VTI1A, VTN, VWA1, VWA5A, VWA5B2, VWA8, VWDE, VXN,
WAC, WARS1, WARS2, WAS, WASF2, WASHC2A, WASHC2C, WASHC3, WASHC4, WASHC5, WBP1, WBP1L, WBP2, WBP4, WDCP, WDHD1, WDPCP, WDR1, WDR11, WDR12, WDR13, WDR19, WDR25, WDR26, WDR27,
WDR3, WDR33, WDR36, WDR37, WDR41, WDR43, WDR44, WDR45B, WDR46, WDR47, WDR48, WDR53, WDR54, WDR55, WDR59, WDR6, WDR62, WDR73, WDR75, WDR81, WDR83, WDR89, WDR90, WDR93, WDSUB1,
WDTC1, WEE1, WFDC3, WFIKKN2, WHAMM, WHRN, WIPF2, WIPI2, WIZ, WNK1, WNK2, WNT10A, WNT2B, WNT7A, WRAP53, WRAP73, WRN, WRNIP1, WSB1, WSB2, WTAP, WTIP, WWC2, WWOX, WWP2,
XIAP, XKR9, XPA, XPC, XPNPEP1, XPNPEP3, XPO1, XPO4, XPO5, XPO6, XPO7, XPOT, XPR1, XRCC1, XRCC2, XRCC4, XRN1, XRN2, XRRA1, XTBD1, YAE1, YARS1, YBEY, YBX1, YBX3,
YEATS2, YES1, YIF1A, YIF1B, YIPF1, YIPF4, YIPF6, YIPF7, YJU2B, YKT6, YLPM1, YRDC, YTHDC2, YTHDF1, YTHDF2, YTHDF3, YWHAB, YWHAG, YWHAH, YWHAZ, YY1AP1, ZACN, ZAR1L, ZBED1, ZBED11,
ZBED4, ZBED5, ZBED6, ZBED8, ZBED8L, ZBP1, ZBTB11, ZBTB12, ZBTB17, ZBTB24, ZBTB26, ZBTB3, ZBTB32, ZBTB33, ZBTB34, ZBTB35, ZBTB37, ZBTB38, ZBTB4, ZBTB40, ZBTB41, ZBTB43, ZBTB44, ZBTB45, ZBTB6,
ZBTB8B, ZC2HC1A, ZC2HC1C, ZC3H10, ZC3H11A, ZC3H12A, ZC3H13, ZC3H14, ZC3H15, ZC3H4, ZC3H7A, ZC3H8, ZC3HAV1, ZC3HC1, ZCCHC17, ZCCHC24, ZCCHC4, ZCCHC7, ZCCHC8, ZCCHC9, ZCRB1, ZCWPW1, ZCWPW2, ZDHHC11, ZDHHC13,
ZDHHC14, ZDHHC17, ZDHHC18, ZDHHC21, ZDHHC22, ZDHHC24, ZDHHC3, ZDHHC4, ZDHHC5, ZDHHC6, ZDHHC7, ZDHHC9, ZER1, ZFAND1, ZFAND2A, ZFAND3, ZFAND6, ZFHX4, ZFP14, ZFP30, ZFP37, ZFP41, ZFP69, ZFP69B, ZFP90,
ZFPL1, ZFPM1, ZFR, ZFTRAF1, ZFYVE1, ZFYVE19, ZFYVE28, ZFYVE9, ZHX1, ZHX1-C8orf76, ZIK1, ZKSCAN1, ZKSCAN3, ZKSCAN5, ZKSCAN8, ZMAT2, ZMAT3, ZMAT5, ZMIZ2, ZMPSTE24, ZMYM4, ZMYM5, ZMYM6, ZMYND19, ZMYND8,
ZNF10, ZNF106, ZNF107, ZNF117, ZNF12, ZNF133, ZNF134, ZNF136, ZNF138, ZNF14, ZNF142, ZNF143, ZNF148, ZNF154, ZNF17, ZNF174, ZNF175, ZNF18, ZNF180, ZNF181, ZNF185, ZNF19, ZNF195, ZNF197, ZNF200,
ZNF207, ZNF211, ZNF212, ZNF213, ZNF219, ZNF221, ZNF222, ZNF224, ZNF227, ZNF23, ZNF230, ZNF232, ZNF233, ZNF239, ZNF24, ZNF25, ZNF250, ZNF253, ZNF26, ZNF263, ZNF266, ZNF267, ZNF268, ZNF274, ZNF275,
ZNF276, ZNF280C, ZNF280D, ZNF283, ZNF285, ZNF286A, ZNF30, ZNF300, ZNF304, ZNF311, ZNF316, ZNF317, ZNF318, ZNF32, ZNF320, ZNF321P, ZNF322, ZNF326, ZNF331, ZNF333, ZNF343, ZNF347, ZNF35, ZNF354B, ZNF358,
ZNF367, ZNF383, ZNF384, ZNF391, ZNF394, ZNF397, ZNF398, ZNF404, ZNF417, ZNF420, ZNF425, ZNF426, ZNF429, ZNF430, ZNF431, ZNF432, ZNF433, ZNF436, ZNF442, ZNF445, ZNF446, ZNF451, ZNF460, ZNF462, ZNF473,
ZNF48, ZNF483, ZNF484, ZNF485, ZNF486, ZNF487, ZNF490, ZNF493, ZNF496, ZNF500, ZNF501, ZNF506, ZNF507, ZNF510, ZNF517, ZNF518A, ZNF524, ZNF529, ZNF534, ZNF540, ZNF544, ZNF547, ZNF551, ZNF552, ZNF554,
ZNF561, ZNF562, ZNF563, ZNF568, ZNF569, ZNF570, ZNF571, ZNF573, ZNF574, ZNF576, ZNF579, ZNF580, ZNF581, ZNF582, ZNF584, ZNF585B, ZNF589, ZNF593, ZNF596, ZNF598, ZNF599, ZNF607, ZNF609, ZNF610, ZNF611,
ZNF614, ZNF621, ZNF622, ZNF623, ZNF627, ZNF628, ZNF638, ZNF641, ZNF648, ZNF649, ZNF655, ZNF66, ZNF662, ZNF664, ZNF669, ZNF670, ZNF670-ZNF695, ZNF674, ZNF677, ZNF681, ZNF684, ZNF687, ZNF689, ZNF691, ZNF692,
ZNF696, ZNF7, ZNF70, ZNF701, ZNF706, ZNF707, ZNF714, ZNF717, ZNF721, ZNF746, ZNF747, ZNF75A, ZNF761, ZNF764, ZNF766, ZNF768, ZNF770, ZNF771, ZNF774, ZNF775, ZNF780B, ZNF782, ZNF784, ZNF785, ZNF786,
ZNF787, ZNF788P, ZNF789, ZNF791, ZNF793, ZNF799, ZNF800, ZNF816, ZNF821, ZNF823, ZNF827, ZNF830, ZNF837, ZNF839, ZNF84, ZNF841, ZNF844, ZNF846, ZNF85, ZNF852, ZNF875, ZNF879, ZNF891, ZNF92, ZNF99,
ZNFX1, ZNG1B, ZNHIT2, ZNRF2, ZPR1, ZRANB2, ZRSR2, ZSCAN12, ZSCAN22, ZSCAN25, ZSCAN26, ZSCAN29, ZSCAN30, ZSCAN31, ZSCAN32, ZSCAN5A, ZSCAN9, ZSWIM1, ZSWIM4, ZSWIM5, ZSWIM7, ZSWIM8, ZSWIM9, ZW10, ZWILCH,
ZWINT, ZYG11B, ZYX, ZZEF1, ZZZ3
